Relations of Homo sapiens KDM6A in MSigDB transcription factor motif sets, through Pathway Commons

KDM6A has its expression controlled by ARNT; ATP12A; CDX2; CEBPA; CEBPD; EGR1; EGR2; EGR3; ELK1; EN1; ETS1; ETS2; FOXA1; FOXA2; FOXC1; FOXF2; FOXO1; FOXO3; FOXO4; GATA1; GATA6; HNF1A; HOXA9; LEF1; MAF.
KDM6A has its expression controlled by MAX; MAZ; MEIS1; MYB; MYC; NFE2L1; NFIL3; NR1H3; PAX4; RXRB; SP1; STAT5A; STAT6; VSX1; YY1; ZEB1; ZIC1; ZIC2; ZIC3; ZNF384.